Organism: Homo sapiens
Source: Harmonizome dataset COSMIC Cell Line Gene CNV Profiles
Set type: cell line
Association: gene-cell line associations by copy number variation of gene across cell lines
Measurement: copy number variation by microarray

High copy number (62):
- TMEFF1 (transmembrane protein with EGF like and two follistatin like domains 1)
- NR4A3 (nuclear receptor subfamily 4 group A member 3)
- INVS (inversin)
- CAVIN4 (caveolae associated protein 4)
- ERP44 (endoplasmic reticulum protein 44)
- TEX10 (testis expressed 10)
- STX17 (syntaxin 17)
- FAAP100 (FA core complex associated protein 100)
- SLC38A10 (solute carrier family 38 member 10)
- OXLD1 (oxidoreductase like domain containing 1)
- MIR1250 (microRNA 1250)
- PDE6G (phosphodiesterase 6G)
- NDUFAF8 (NADH:ubiquinone oxidoreductase complex assembly factor 8)
- MIR3065 (microRNA 3065)
- MIR657 (microRNA 657)
- MIR3186 (microRNA 3186)
- FSCN2 (fascin actin-bundling protein 2, retinal)
- TEPSIN (TEPSIN adaptor related protein complex 4 accessory protein)
- ACTG1 (actin gamma 1)
- BAIAP2-DT (BAIAP2 divergent transcript)
- MIR338 (microRNA 338)
- MIR4740 (microRNA 4740)
- LOC100130370
- NPLOC4 (NPL4 homolog, ubiquitin recognition factor)
- CHMP6 (charged multivesicular body protein 6)
- PVALEF (parvalbumin like EF-hand containing)
- TMEM105 (TMEM105 long non-coding RNA)
- BAIAP2 (BAR/IMD domain containing adaptor protein 2)
- BAHCC1 (BAH domain and coiled-coil containing 1)
- TSPAN10 (tetraspanin 10)
- LMTK1 (lemur tail kinase 1)
- LINC00482 (long independently transcribed non-coding RNA 482)
- RPTOR (regulatory associated protein of MTOR complex 1)
- SOX9 (SRY-box transcription factor 9)
- LRRC32 (leucine rich repeat containing 32)
- CYB561 (cytochrome b561)
- TLK2 (tousled like kinase 2)
- TSKU (tsukushi, small leucine rich proteoglycan)
- GUCY2EP (guanylate cyclase 2E, pseudogene)
- METTL2A (methyltransferase 2A, tRNA N3-cytidine)
- EFCAB3 (EF-hand calcium binding domain 3)
- TBC1D3P2 (TBC1 domain family member 3 pseudogene 2)
- MRC2 (mannose receptor C-type 2)
- INTS2 (integrator complex subunit 2)
- MARCHF10 (membrane associated ring-CH-type finger 10)
- TBX4 (T-box transcription factor 4)
- TANC2 (tetratricopeptide repeat, ankyrin repeat and coiled-coil containing 2)
- MED13 (mediator complex subunit 13)
- NACA2 (nascent polypeptide associated complex subunit alpha 2)
- LINC02875 (long independently transcribed non-coding RNA 2875)
- TBX2 (T-box transcription factor 2)
- NARS2 (asparaginyl-tRNA synthetase 2, mitochondrial)
- BRIP1 (BRCA1 interacting DNA helicase 1)
- PPM1D (protein phosphatase, Mg2+/Mn2+ dependent 1D)
- APPBP2 (amyloid beta precursor protein binding protein 2)
- CHCT1 (CHD1 helical C-terminal domain containing 1)
- BCAS3 (BCAS3 microtubule associated cell migration factor)
- USP32 (ubiquitin specific peptidase 32)
- MSANTD3 (Myb/SANT DNA binding domain containing 3)
- MSANTD3-TMEFF1 (MSANTD3-TMEFF1 readthrough)
- MIR548W (microRNA 548w)
- SCARNA20 (small Cajal body-specific RNA 20)

Low copy number (22):
- LOC286297 (methylenetetrahydrofolate dehydrogenase (NADP+ dependent) 1 like pseudogene)
- FAM95B1 (family with sequence similarity 95 member B1)
- AQP7P3 (aquaporin 7 pseudogene 3)
- ZNG1E (Zn regulated GTPase metalloprotein activator 1E)
- PGM5P2 (phosphoglucomutase 5 pseudogene 2)
- LOC554249
- ANKRD20A3P (ankyrin repeat domain 20 family member A3, pseudogene)
- LOC642929 (general transcription factor II, i pseudogene)
- FGF7P3 (fibroblast growth factor 7 pseudogene 3)
- XG (Xg glycoprotein (Xg blood group))
- GYG2 (glycogenin 2)
- ARSL (arylsulfatase L)
- ARSD (arylsulfatase D)
- PRB2 (proline rich protein BstNI subfamily 2)
- LOC389906
- PRKX (protein kinase cAMP-dependent X-linked catalytic subunit)
- MXRA5 (matrix remodeling associated 5)
- LINC01546 (long independently transcribed non-coding RNA 1546)
- SPATA31A6 (SPATA31 subfamily A member 6)
- ZNF737 (zinc finger protein 737)
- ZNF826P (zinc finger protein 826, pseudogene)
- CNTNAP3B (contactin associated protein family member 3B)

Gene list: MEWO
Human skin malignant melanoma cell line. (BRENDA Tissue and Enzyme Source Ontology, BTO_0003301)
